Phenotype: abnormal megakaryocyte progenitor cell morphology
Species: Rattus norvegicus
Database: Rat Genome Database, Mammalian Phenotype annotations
Description: any structural anomaly of the progenitor cells of the thrombocytic (platelet) line of cells
Identifier: MP:0002413
Synonyms: abnormal CFU-Mk morphology; abnormal colony forming unit megakaryocyte morphology; abnormal megacaryocyte progenitor cell morphology; abnormal megakaryoblast morphology; abnormal promegacaryocyte morphology; abnormal promegakaryocyte morphology
Parent terms: is a abnormal bone marrow cell morphology/development; is a abnormal myeloid cell morphology; is a abnormal hematopoietic precursor cell morphology

Genes whose perturbation gives this phenotype (1):
- Gla (galactosidase, alpha): PMID:34320241
